Organism: Homo sapiens
Source: Gene2Phenotype (EMBL-EBI) (part 3 of 12)

Genes, continued:
- COL18A1: COL18A1-related Knobloch syndrome (definitive, biallelic autosomal, loss of function) PMID:10942434
- COL1A1: COL1A1-related osteogenesis imperfecta spectrum (definitive, monoallelic autosomal, dominant negative) PMID:11286507; COL1A1-related Caffey disease (definitive, monoallelic autosomal, undetermined) PMID:15864348
- COL25A1: COL25A1-related fibrosis of extraocular muscles, congenital (strong, biallelic autosomal, loss of function) PMID:25500261
- COL27A1: COL27A1-related Steel syndrome (definitive, biallelic autosomal, loss of function) PMID:24986830
- COL2A1: COL2A1-related Kniest dysplasia (definitive, monoallelic autosomal, dominant negative) PMID:26443184; COL2A1-related achondrogenesis (definitive, monoallelic autosomal, dominant negative) PMID:1374906; COL2A1-related Stickler syndrome, non-syndromic ocular (definitive, monoallelic autosomal, loss of function) PMID:10729292; COL2A1-related spondyloepimetaphyseal dysplasia, Strudwick type (definitive, monoallelic autosomal, dominant negative) PMID:16088915; 1 more
- COL4A1: COL4A1-related porencephaly and brain small vessel disease with or without ocular anomalies (definitive, monoallelic autosomal, dominant negative) PMID:15905400
- COL4A2: COL4A2-related porencephaly (moderate, monoallelic autosomal, dominant negative) PMID:22209246
- COL4A3: COL4A3-related Alport syndrome (biallelic) (definitive, biallelic autosomal, loss of function) PMID:17726307; COL4A3-related Alport syndrome (monoallelic) (definitive, monoallelic autosomal, loss of function) PMID:11044206
- COL4A4: COL4A4-related Alport syndrome (definitive, biallelic autosomal, loss of function) PMID:7987396
- COL6A1: COL6A1-related myopathy (definitive, monoallelic autosomal, undetermined) PMID:11932968
- COL6A2 (collagen type VI alpha 2 chain): COL6A2-related muscular dystrophy (definitive, biallelic autosomal, loss of function) PMID:11381124; COL6A2-related muscular dystrophy (definitive, monoallelic autosomal, dominant negative) PMID:15563506
- COL6A3: COL6A3-related Ullrich congenital muscular dystrophy (definitive, biallelic autosomal, loss of function) PMID:11992252
- COL9A1: COL9A1-related Stickler syndrome (definitive, biallelic autosomal, loss of function) PMID:16909383; COL9A1-related multiple epiphyseal dysplasia (definitive, monoallelic autosomal, dominant negative) PMID:11565064
- COL9A2: COL9A2-related Stickler syndrome (definitive, biallelic autosomal, loss of function) PMID:21671392; COL9A2-related multiple epiphyseal dysplasia (definitive, monoallelic autosomal, dominant negative) PMID:10364514
- COL9A3 (collagen type IX alpha 3 chain): COL9A3-related multiple epiphyseal dysplasia (definitive, monoallelic autosomal, dominant negative) PMID:10090888; COL9A3-related Stickler syndrome (strong, biallelic autosomal, loss of function) PMID:24273071
- COLEC10: COLEC10-related 3MC syndrome (strong, biallelic autosomal, loss of function) PMID:28301481
- COLEC11: COLEC11-related 3MC syndrome (definitive, biallelic autosomal, loss of function) PMID:21258343
- COMP: COMP-related pseudoachondroplasia and multiple epiphyseal dysplasia spectrum (definitive, monoallelic autosomal, dominant negative) PMID:10753957
- COPB1: COPB1-related severe intellectual disability syndrome with cataracts and variable microcephaly (limited, biallelic autosomal, undetermined) PMID:33632302
- COPB2: COPB2-related developmental delay and microcephaly (limited, biallelic autosomal, undetermined) PMID:29036432; COPB2-related developmental delay and osteopenia (strong, monoallelic autosomal, loss of function) PMID:34450031
- COQ2: COQ2-related coenzyme Q10 deficiency (definitive, biallelic autosomal, loss of function) PMID:17332895
- COQ4 (coenzyme Q4): COQ4-related coenzyme Q10 deficiency, primary (strong, biallelic autosomal, loss of function) PMID:25658047
- COQ5: COQ5-related intellectual developmental disorder (limited, biallelic autosomal, undetermined) PMID:21937992
- COQ8A: COQ8A-related coenzyme Q10 deficiency (definitive, biallelic autosomal, loss of function) PMID:18319072
- COQ9: COQ9-related coenzyme Q10 deficiency (definitive, biallelic autosomal, loss of function) PMID:19375058
- COX10: COX10-related Leigh syndrome (definitive, biallelic autosomal, undetermined) PMID:10767350
- COX14: COX14-related mitochondrial complex IV deficiency (limited, biallelic autosomal, loss of function) PMID:22243966
- COX15 (cytochrome c oxidase assembly factor COX15): COX15-related Leigh syndrome (definitive, biallelic autosomal, loss of function) PMID:12474143
- COX16: COX16-related developmental disorder (strong, biallelic autosomal, loss of function) PMID:33169484
- COX18: COX18-related peripheral neuropathy (limited, biallelic autosomal, loss of function) PMID:37468577
- COX6B1: COX6B1-related mitochondrial complex IV deficiency (definitive, biallelic autosomal, loss of function) PMID:18499082
- COX7B: COX7B-related microphthalmia with linear skin lesions (definitive, monoallelic X heterozygous, loss of function) PMID:23122588
- CPAMD8: CPAMD8-related anterior segment dysgenesis (strong, biallelic autosomal, loss of function) PMID:27839872
- CPAP: CPAP-related developmental disorder (definitive, biallelic autosomal, loss of function) PMID:12843329
- CPLANE1: CPLANE1-related Joubert syndrome (definitive, biallelic autosomal, loss of function) PMID:22425360
- CPS1: CPS1-related carbamoyl phosphate synthetase 1 deficiency (definitive, biallelic autosomal, loss of function) PMID:11474210
- CPSF3: CPSF3-related neurodevelopmental disorder with seizures and microcephaly (moderate, biallelic autosomal, undetermined) PMID:35121750
- CRADD: CRADD-related neurodevelopmental disorder with frontotemporal pachygyria (strong, biallelic autosomal, loss of function) PMID:22279524
- CRB1: CRB1-related Leber congenital amaurosis (definitive, biallelic autosomal, loss of function) PMID:10508521
- CRB2: CRB2-related ventriculomegaly with cystic kidney disease (definitive, biallelic autosomal, loss of function) PMID:25557780
- CRBN: CRBN-related intellectual developmental disorder (limited, biallelic autosomal, loss of function) PMID:18414909
- CREBBP: CREBBP-related Rubinstein-Taybi syndrome (definitive, monoallelic autosomal, loss of function) PMID:11331617; CREBBP-related intellectual disability without typical RTS features (Menke-Hennekam syndrome) (definitive, monoallelic autosomal, undetermined) PMID:27311832
- CRELD1: CRELD1-related atrioventricular septal defect susceptibility (limited, monoallelic autosomal, undetermined) PMID:12632326; CRELD1-related neurodevelopmental disorder with hypotonia and seizures (moderate, biallelic autosomal, undetermined) PMID:37947183
- CRIM1: CRIM1-related colobomatous macrophthalmia with microcornea syndrome (limited, biallelic autosomal, loss of function) PMID:25561690
- CRIPT: CRIPT-related short stature, microcephaly, poikiloderma and skeletal abnormalities (Rothmund Thomson like) (strong, biallelic autosomal, undetermined) PMID:24389050
- CRKL: CRKL-related bladder exstrophy plus (limited, monoallelic autosomal, undetermined) PMID:24764164
- CRLS1: CRLS1-related mitochondrial disorder (limited, biallelic autosomal, undetermined) PMID:35147173
- CRPPA: CRPPA-related Walker-Warburg syndrome (definitive, biallelic autosomal, loss of function) PMID:22522420
- CRX: CRX-related Leber congenital amaurosis (definitive, monoallelic autosomal, loss of function) PMID:12208271
- CRYAA: CRYAA-related cataract, multiple types (definitive, biallelic autosomal, loss of function) PMID:11006246; CRYAA-related cataract, nuclear (definitive, monoallelic autosomal, undetermined) PMID:19182255
- CRYAB: CRYAB-related infantile hypertonic myofibrillar myopathy (moderate, biallelic autosomal, loss of function) PMID:21130652; CRYAB-related crystallinopathy with cataract, skeletal myopathy and/or cardiomyopathy (definitive, monoallelic autosomal, dominant negative) PMID:11577372
- CRYBA1: CRYBA1-related cataract (definitive, monoallelic autosomal, loss of function) PMID:14598164
- CRYBA4: CRYBA4-related cataract with or wihout microcornea or microphthalmia (definitive, monoallelic autosomal, undetermined non-loss-of-function) PMID:15452067
- CRYBB1: CRYBB1-related cataract, multiple types (definitive, monoallelic autosomal, loss of function) PMID:12360425; CRYBB1-related cataract, multiple types (strong, biallelic autosomal, loss of function) PMID:17460281
- CRYBB2: CRYBB2-related cataract (definitive, monoallelic autosomal, loss of function) PMID:10634616
- CRYBB3: CRYBB3-related cataract (definitive, biallelic autosomal, undetermined) PMID:15914629
- CRYGC: CRYGC-related congenital cataract (definitive, monoallelic autosomal, loss of function) PMID:10521291
- CRYGD: CRYGD-related cataract (definitive, monoallelic autosomal, loss of function) PMID:10521291
- CSDE1: CSDE1-related intellectual disability and autism (limited, monoallelic autosomal, loss of function) PMID:31579823
- CSF1R: CSF1R-related brain abnormalities, neurodegeneration, and dysosteosclerosis (definitive, biallelic autosomal, loss of function) PMID:30982608
- CSNK1G1: CSNK1G1-related early infantile epileptic encephalopathy and microcephaly (limited, monoallelic autosomal, undetermined) PMID:24463883
- CSNK2A1 (casein kinase 2 alpha 1): CSNK2A1-related neurodevelopmental disorder (Okur-Chung syndrome) (definitive, monoallelic autosomal, gain of function) PMID:27048600
- CSNK2B: CSNK2B-related Poirier-Bienvenu neurodevelopmental syndrome (definitive, monoallelic autosomal, loss of function) PMID:28585349
- CSPP1: CSPP1-related Joubert syndrome with or without Jeune asphyxiating thoracic dystrophy (definitive, biallelic autosomal, loss of function) PMID:24360803
- CSTA: CSTA-related exfoliative ichthyosis, ichthyosis bullosa of siemens-like (strong, biallelic autosomal, loss of function) PMID:21944047
- CSTB: CSTB-related Unverricht-Lundborg disease (definitive, biallelic autosomal, loss of function) PMID:15329070
- CTBP1: CTBP1-related hypotonia, ataxia, developmental delay, and tooth enamel defect syndrome (strong, monoallelic autosomal, loss of function) PMID:27094857
- CTC1: CTC1-related cerebroretinal microangiopathy with calcifications and cysts (definitive, biallelic autosomal, loss of function) PMID:22267198
- CTCF: CTCF-related intellectual disability (definitive, monoallelic autosomal, loss of function) PMID:23746550
- CTDP1: CTDP1-related congenital cataracts, dysmorphism and neuropathy (definitive, biallelic autosomal, loss of function) PMID:11805249
- CTNNA2: CTNNA2-related disordered cortical neuronal migration (strong, biallelic autosomal, loss of function) PMID:30013181
- CTNNB1: CTNNB1-related intellectual developmental disorder (definitive, monoallelic autosomal, loss of function) PMID:24614104
- CTNND1: CTNND1-related blepharo-cheiro-dontic syndrome (strong, monoallelic autosomal, loss of function) PMID:28301459
- CTNND2: CTNND2-related neurodevelopmental disorder (strong, monoallelic autosomal, loss of function) PMID:25807484
- CTNS: CTNS-related nephropathic cystinosis (definitive, biallelic autosomal, loss of function) PMID:10444339
- CTR9: CTR9-related neurodevelopmental disorder (moderate, monoallelic autosomal, dominant negative) PMID:35468861
- CTSA (cathepsin A): CTSA-related galactosialidosis (definitive, biallelic autosomal, loss of function) PMID:10944848
- CTSD: CTSD-related neuronal ceroid lipofuscinosis (definitive, biallelic autosomal, loss of function) PMID:16670177
- CTSK: CTSK-related pycnodysostosis (definitive, biallelic autosomal, loss of function) PMID:10491211
- CTU2: CTU2-related microcephaly, facial dysmorphism, renal agenesis, and ambiguous genitalia syndrome (strong, biallelic autosomal, loss of function) PMID:31301155
- CUL3: CUL3-related developmental disorder (definitive, monoallelic autosomal, loss of function) PMID:27824329
- CUL4B: CUL4B-related syndromic intellectual developmental disorder, Cabezas type (definitive, monoallelic X hemizygous, loss of function) PMID:17236139
- CUL7: CUL7-related 3-M syndrome (definitive, biallelic autosomal, loss of function) PMID:16142236
- CUX1: CUX1-related neurodevelopmental disorder (moderate, monoallelic autosomal, loss of function) PMID:30014507
- CUX2: CUX2-related developmental epileptic encephalopathy (strong, monoallelic autosomal, undetermined) PMID:29630738
- CWC27: CWC27-related retinitis pigmentosa, short stature, skeletal anomalies and intellectual disability with or without ectodermal features (definitive, biallelic autosomal, loss of function) PMID:28285769
- CWF19L1: CWF19L1-related developmental delay with epilepsy, progressive ataxia and cerebellar atrophy (strong, biallelic autosomal, undetermined) PMID:25361784
- CYB5R3: CYB5R3-related methemoglobinemia due to deficiency of methemoglobin reductase (strong, biallelic autosomal, loss of function) PMID:37901856
- CYC1 (cytochrome c1): CYC1-related mitochondrial complex III deficiency, nuclear (definitive, biallelic autosomal, undetermined) PMID:23910460
- CYFIP2: CYFIP2-related epileptic encephalopathy, early infantile (definitive, monoallelic autosomal, undetermined) PMID:29534297
- CYP1B1: CYP1B1-related primary congenital glaucoma, type 3A (definitive, biallelic autosomal, undetermined) PMID:10227395
- CYP24A1: CYP24A1-related infantile hypercalcemia (definitive, biallelic autosomal, loss of function) PMID:21675912
- CYP27A1: CYP27A1-related cerebrotendinous xanthomatosis (definitive, biallelic autosomal, loss of function) PMID:16278884
- CYP2U1: CYP2U1-related spastic paraplegia (definitive, biallelic autosomal, loss of function) PMID:23176821
- D2HGDH: D2HGDH-related D-2-hydroxyglutaric aciduria (strong, biallelic autosomal, loss of function) PMID:15609246
- DACT1: DACT1-related multiple malformations of neural tube, ear, genitourinary and gastrointestinal systems (limited, monoallelic autosomal, loss of function) PMID:22610794
- DAG1: DAG1-related muscular dystrophy-dystroglycanopathy limb-girdle (definitive, biallelic autosomal, undetermined) PMID:21388311
- DARS1: DARS1-related hypomyelination with brain stem and spinal cord involvement and leg spasticity (definitive, biallelic autosomal, undetermined) PMID:23643384
- DARS2: DARS2-related leukoencephalopathy with brainstem and spinal cord involvement and lactate elevation (strong, biallelic autosomal, loss of function) PMID:17384640
- DAW1: DAW1-related ciliopathy (moderate, biallelic autosomal, undetermined) PMID:36074124
- DBT: DBT-related maple syrup urine disease (definitive, biallelic autosomal, loss of function) PMID:1847055
- DCAF17: DCAF17-related Woodhouse-Sakati syndrome (strong, biallelic autosomal, loss of function) PMID:19026396
- DCC: DCC-related midline-bridging neuronal commissure disruption, horizontal gaze palsy, scoliosis, and intellectual disability (strong, biallelic autosomal, loss of function) PMID:28250456
- DCDC2: DCDC2-related renal-hepatic ciliopathy (strong, biallelic autosomal, loss of function) PMID:25557784
- DCHS1: DCHS1-related periventricular neuronal heterotopia (definitive, biallelic autosomal, loss of function) PMID:24056717
- DCX: DCX-related subcortical band heterotopia (definitive, monoallelic X heterozygous, loss of function) PMID:10441340; DCX-related lissencephaly (definitive, monoallelic X hemizygous, loss of function) PMID:10441340
- DDB1: DDB1-related neurodevelopmental syndrome (strong, monoallelic autosomal, undetermined) PMID:33743206
- DDB2: DDB2-related xeroderma pigmentosum, group E, ddb-negative subtype (definitive, biallelic autosomal, loss of function) PMID:10469312
- DDC: DDC-related aromatic L-amino acid decarboxylase deficiency (definitive, biallelic autosomal, loss of function) PMID:20505134
- DDHD1: DDHD1-related spastic paraplegia (definitive, biallelic autosomal, loss of function) PMID:15786464
- DDHD2: DDHD2-related complex hereditary spastic paraplegia (definitive, biallelic autosomal, loss of function) PMID:23176823
- DDOST: DDOST-related congenital disorder of glycosylation (definitive, biallelic autosomal, loss of function) PMID:22305527
- DDR2: DDR2-related spondyloepimetaphyseal dysplasia short limb-hand type (definitive, biallelic autosomal, undetermined) PMID:19110212
- DDX11: DDX11-related Warsaw breakage syndrome (definitive, biallelic autosomal, loss of function) PMID:20137776
- DDX17: DDX17-related neurodevelopmental disorder (moderate, monoallelic autosomal, loss of function) PMID:39405200
- DDX23: DDX23-related developmental disorder (moderate, monoallelic autosomal, undetermined) PMID:33057194
- DDX3X: DDX3X-related intellectual disability (definitive, monoallelic X heterozygous, loss of function) PMID:25533962; DDX3X-related intellectual developmental disorder (definitive, monoallelic X hemizygous, undetermined) PMID:26235985
- DDX54: DDX54-related intellectual disability and central nervous system anomalies (limited, biallelic autosomal, undetermined) PMID:31256877
- DDX59: DDX59-related orofaciodigital syndrome (strong, biallelic autosomal, undetermined) PMID:23972372
- DDX6: DDX6-related intellectual disability (strong, monoallelic autosomal, undetermined) PMID:31422817
- DEAF1: DEAF1-related intellectual developmental disorder (definitive, monoallelic autosomal, dominant negative) PMID:21076407; DEAF1-related autism, intellectual disability, basal ganglia dysfunction and epilepsy (strong, biallelic autosomal, loss of function) PMID:26048982
- DEGS1: DEGS1-related leukodystrophy, hypomyelinating (definitive, biallelic autosomal, loss of function) PMID:30620337
- DENND5A: DENND5A-related epileptic encephalopathy (strong, biallelic autosomal, loss of function) PMID:27866705
- DENND5B (DENN domain containing 5B): DENND5B-related neurodevelopmental disorder with cortical migration and white matter abnormalities (limited, monoallelic autosomal, loss of function) PMID:38387458
- DEPDC5: DEPDC5-related familial focal epilepsy with variable foci (definitive, monoallelic autosomal, loss of function) PMID:10577924
- DGAT1: DGAT1-related congenital diarrhoea with protein-losing enteropathy (definitive, biallelic autosomal, loss of function) PMID:23114594
- DHCR24: DHCR24-related desmosterolosis (definitive, biallelic autosomal, loss of function) PMID:11519011
- DHCR7: DHCR7-related Smith-Lemli-Opitz syndrome (definitive, biallelic autosomal, loss of function) PMID:10677299
- DHDDS: DHDDS-related epilepsy and intellectual disability (strong, monoallelic autosomal, undetermined) PMID:29100083
- DHFR: DHFR-related megaloblastic anemia due to dihydrofolate reductase deficiency (definitive, biallelic autosomal, undetermined) PMID:21310276
- DHODH: DHODH-related postaxial acrofacial dysostosis (definitive, biallelic autosomal, loss of function) PMID:19915526
- DHPS: DHPS-related neurodevelopmental disorder of hypusination (strong, biallelic autosomal, undetermined) PMID:30661771
- DHRS3: DHRS3 related craniosynostosis (limited, biallelic autosomal, undetermined)
- DHTKD1: DHTKD1-related 2-aminoadipic and 2-oxoadipic aciduria (strong, biallelic autosomal, loss of function) PMID:23141293
- DHX16: DHX16-related intellectual disability, central nervous system anomalies and seizures (limited, monoallelic autosomal, undetermined) PMID:31256877
- DHX30: DHX30-related neurodevelopmental disorder (strong, monoallelic autosomal, undetermined) PMID:29100085
- DHX34: DHX34-related intellectual disability (limited, biallelic autosomal, undetermined) PMID:31256877
- DHX37: DHX37-related intellectual disability and central nervous system anomalies (limited, biallelic autosomal, undetermined) PMID:31256877
- DHX9: DHX9-related neurodevelopmental disorder and Charcot-Marie-Tooth disease (moderate, monoallelic autosomal, loss of function) PMID:37467750
- DIP2B: DIP2B-related intellectual developmental disorder, FRA12A type (limited, monoallelic autosomal, undetermined) PMID:17236128
- DIP2C: DIP2C-related developmental disorder with speech delay (moderate, monoallelic autosomal, loss of function) PMID:38421105
- DIS3L2: DIS3L2-related Perlman syndrome (definitive, biallelic autosomal, loss of function) PMID:10508986
- DISP1: DISP1-related holoprosencephaly (limited, monoallelic autosomal, undetermined) PMID:19184110; DISP1-related holoprosencephaly (moderate, biallelic autosomal, loss of function) PMID:12372301
- DKC1: DKC1-related dyskeratosis congenita (definitive, monoallelic X hemizygous, loss of function) PMID:10583221
- DLAT: DLAT-related pyruvate dehydrogenase E2 deficiency (definitive, biallelic autosomal, loss of function) PMID:16049940
- DLD (dihydrolipoamide dehydrogenase): DLD-related dihydrolipoamide dehydrogenase E3 deficiency (definitive, biallelic autosomal, loss of function) PMID:23290025
- DLG2: DLG2-related neurodevelopmental disorder (limited, monoallelic autosomal, undetermined) PMID:37860969
- DLG3: DLG3-related intellectual developmental disorder (definitive, monoallelic X hemizygous, loss of function) PMID:15185169
- DLG4 (discs large MAGUK scaffold protein 4): DLG4-related intellectual disability (strong, monoallelic autosomal, loss of function) PMID:27479843
- DLG5: DLG5-related developmental disorder (limited, monoallelic autosomal, loss of function) PMID:32631816; DLG5-related developmental disorder (limited, biallelic autosomal, loss of function) PMID:30791088
- DLL1: DLL1-related neurodevelopmental disorder with nonspecific brain abnormalities, with or without seizures (moderate, monoallelic autosomal, loss of function) PMID:31353024
- DLL3: DLL3-related spondylocostal dysostosis (definitive, biallelic autosomal, loss of function) PMID:10742114
- DLL4: DLL4-related Adams-Oliver syndrome (definitive, monoallelic autosomal, loss of function) PMID:26299364
- DLX5: DLX5-related split-hand and foot malformation (limited, biallelic autosomal, undetermined) PMID:22121204
- DMD: DMD-related Duchenne muscular dystrophy (definitive, monoallelic X hemizygous, loss of function) PMID:10909857
- DMP1: DMP1-related hypophosphatemic rickets (definitive, biallelic autosomal, loss of function) PMID:17033621
- DMPK: DMPK-related dystrophia myotonica (definitive, monoallelic autosomal, dominant negative) PMID:11171897
- DNA2: DNA2-related microcephalic primordial dwarfism with or without poikiloderma and cataracts (limited, biallelic autosomal, undetermined) PMID:24389050
- DNAAF11: DNAAF11-related primary ciliary dyskinesia (definitive, biallelic autosomal, loss of function) PMID:23122589
- DNAAF19: DNAAF19-related primary ciliary dyskinesia (definitive, biallelic autosomal, loss of function) PMID:22581229
- DNAAF3: DNAAF3-related primary ciliary dyskinesia (definitive, biallelic autosomal, loss of function) PMID:10745040
- DNAAF4: DNAAF4-related primary ciliary dysplasia (definitive, biallelic autosomal, loss of function) PMID:23872636
- DNAAF5: DNAAF5-related primary ciliary dyskinesia (strong, biallelic autosomal, undetermined) PMID:23040496
- DNAAF6: DNAAF6-related primary ciliary dyskinesia with outer and inner dynein arm defects (strong, monoallelic X hemizygous, loss of function) PMID:28041644
- DNAH14: DNAH14-related neurodevelopmental disorder (limited, biallelic autosomal, undetermined) PMID:35438214
- DNAH5: DNAH5-related primary ciliary dyskinesia (strong, biallelic autosomal, loss of function) PMID:11788826
- DNAH9: DNAH9-related motile cilia defects and situs inversus (definitive, biallelic autosomal, loss of function) PMID:30471717
- DNAJB13 (DnaJ heat shock protein family (Hsp40) member B13): DNAJB13-related primary ciliary dyskinesia and male infertility (limited, biallelic autosomal, loss of function) PMID:27486783
- DNAJB4: DNAJB4-related myopathy with early respiratory failure (limited, biallelic autosomal, undetermined) PMID:36264506
- DNAJC12: DNAJC12-related hyperphenylalaninemia, dystonia, and intellectual disability (strong, biallelic autosomal, loss of function) PMID:28132689
- DNM1: DNM1-related microcephaly, developmental and epileptic encephalopathy (monoallelic) (strong, monoallelic autosomal, dominant negative) PMID:25262651; DNM1-related microcephaly, developmental and epileptic encephalopathy (biallelic) (moderate, biallelic autosomal, loss of function) PMID:34172529
- DNM1L: DNM1L-related developmental disorder (strong, monoallelic autosomal, undetermined) PMID:26604000
- DNMT3A: DNMT3A-related Tatton-Brown Rahman syndrome (overgrowth syndrome with intellectual disability) (definitive, monoallelic autosomal, loss of function) PMID:24614070; DNMT3A-related microcephalic primordial dwarfism (strong, monoallelic autosomal, gain of function) PMID:30478443
- DNMT3B: DNMT3B-related immunodeficiency-centromeric instability-facial anomalies syndrome (definitive, biallelic autosomal, loss of function) PMID:10555141
- DOCK2 (dedicator of cytokinesis 2): DOCK2-related severe combined immunodeficiency (strong, biallelic autosomal, loss of function) PMID:26083206
- DOCK3 (dedicator of cytokinesis 3): DOCK3-related neurodevelopmental disorder with impaired intellectual development, hypotonia, and ataxia (moderate, biallelic autosomal, loss of function) PMID:28195318
- DOCK4: DOCK4-related neurodevelopmental disorder (limited, monoallelic autosomal, loss of function) PMID:38526744
- DOCK6: DOCK6-related Adams-Oliver syndrome (strong, biallelic autosomal, loss of function) PMID:21820096
- DOCK7: DOCK7-related epileptic encephalopathy, early infantile (strong, biallelic autosomal, loss of function) PMID:24814191
- DOCK8: DOCK8-related hyper-IgE syndrome with recurrent infections (definitive, biallelic autosomal, loss of function) PMID:19776401
- DOHH: DOHH-related neurodevelopmental disorder (moderate, biallelic autosomal, undetermined) PMID:35858628
- DOLK: DOLK-related congenital disorder of glycosylation (definitive, biallelic autosomal, loss of function) PMID:17273964
- DOT1L: DOT1L-related neurodevelopmental disorder with intracranial anomalies (moderate, monoallelic autosomal, gain of function) PMID:37827158
- DPAGT1: DPAGT1-related myasthenic syndrome, congenital, with tubular aggregates (definitive, biallelic autosomal, loss of function) PMID:22742743; DPAGT1-related congenital disorder of glycosylation (definitive, biallelic autosomal, undetermined) PMID:12872255
- DPF2 (double PHD fingers 2): DPF2-related Coffin-Siris like disorder (strong, monoallelic autosomal, dominant negative) PMID:29429572
- DPH5: DPH5-related neurodevelopmental disorder (moderate, biallelic autosomal, undetermined) PMID:35482014
- DPM1: DPM1-related congenital disorder of glycosylation (definitive, biallelic autosomal, loss of function) PMID:10642597
- DPM3: DPM3-related congenital disorder of glycosylation (strong, biallelic autosomal, loss of function) PMID:19576565
- DPYSL5: DPYSL5-related developmental disorder (strong, monoallelic autosomal, undetermined) PMID:33894126
- DRC1: DRC1-related primary ciliary dyskinesia (strong, biallelic autosomal, loss of function) PMID:23354437
- DRC2: DRC2-related primary ciliary dyskinesia (definitive, biallelic autosomal, loss of function) PMID:23991085
- DRC4: DRC4-related primary ciliary dyskinesia (definitive, biallelic autosomal, loss of function) PMID:26387594
- DRG1: DRG1-related neurodevelopmental disorder with microcephaly and dysmorphic facial features (Tan-Almurshedi syndrome) (moderate, biallelic autosomal, loss of function) PMID:37179472
- DSE: DSE-related musculocontractural Ehlers-Danlos syndrome (strong, biallelic autosomal, loss of function) PMID:23704329
- DSG1: DSG1-related severe dermatitis, multiple allergies and metabolic wasting (strong, biallelic autosomal, loss of function) PMID:23974871
- DSP: DSP-related developmental disorder (moderate, monoallelic autosomal, undetermined) PMID:33057194
- DSPP: DSPP-related deafness with dentinogenesis imperfecta (definitive, monoallelic autosomal, undetermined) PMID:11175790; DSPP-related dentinogenesis imperfecta, Shields type (definitive, monoallelic autosomal, loss of function) PMID:11175779
- DSTYK: DSTYK-related congenital anomalies of kidney and urinary tract, CAKUT (definitive, monoallelic autosomal, loss of function) PMID:23862974; DSTYK-related complicated spastic paraparesis (strong, biallelic autosomal, loss of function) PMID:28157540
- DVL1: DVL1-related Robinow syndrome (definitive, monoallelic autosomal, gain of function) PMID:25817016
- DVL3: DVL3-related Robinow syndrome (definitive, monoallelic autosomal, dominant negative) PMID:26924530
- DYM (dymeclin): DYM-related Dyggve-Melchior-Clausen syndrome/Smith-McCort dysplasia (definitive, biallelic autosomal, loss of function) PMID:12491225
- DYNC1H1: DYNC1H1-related spinal muscular atrophy, lower extremity-predominant (definitive, monoallelic autosomal, undetermined) PMID:22459677; DYNC1H1-related severe intellectual disability with neuronal migration disorder (definitive, monoallelic autosomal, undetermined) PMID:22368300
- DYNC1I2: DYNC1I2-related neurodevelopmental disorder with microcephaly and structural brain anomalies (strong, biallelic autosomal, loss of function) PMID:31079899
- DYNC2H1: DYNC2H1-related short-rib thoracic dysplasia with or without polydactyly (definitive, biallelic autosomal, loss of function) PMID:19361615
- DYNC2I1: DYNC2I1-related short-rib polydactyly (definitive, biallelic autosomal, loss of function) PMID:23910462
- DYNC2I2 (dynein 2 intermediate chain 2): DYNC2I2-related severe asphyxiating thoracic dysplasia (definitive, biallelic autosomal, undetermined) PMID:24183449
- DYNC2LI1: DYNC2LI1-related short-rib polydactyly (definitive, biallelic autosomal, undetermined) PMID:26077881
- DYRK1A: DYRK1A-related intellectual developmental disorder (definitive, monoallelic autosomal, loss of function) PMID:21294719
- EBF3: EBF3-related intellectual disability, ataxia, and facial dysmorphism (definitive, monoallelic autosomal, loss of function) PMID:28017370
- EBP (EBP cholestenol delta-isomerase): EBP-related chondrodysplasia punctata (definitive, monoallelic X heterozygous, loss of function) PMID:10391218
- ECEL1: ECEL1-related arthrogryposis, distal (definitive, biallelic autosomal, loss of function) PMID:23236030
- ECHS1: ECHS1-related mitochondrial short-chain enoyl-CoA hydratase 1 deficiency (definitive, biallelic autosomal, loss of function) PMID:25125611
- ECM1: ECM1-related lipoid proteinosis (definitive, biallelic autosomal, loss of function) PMID:11929856
- EDA: EDA-related ectodermal dysplasia (definitive, monoallelic X hemizygous, loss of function) PMID:12949972; EDA-related tooth agenesis selective (definitive, monoallelic X hemizygous, undetermined) PMID:16583127
- EDAR (ectodysplasin A receptor): EDAR-related hypohidrotic ectodermal dysplasia (biallelic) (definitive, biallelic autosomal, loss of function) PMID:10431241; EDAR-related hypohidrotic ectodermal dysplasia (monoallelic) (definitive, monoallelic autosomal, loss of function) PMID:10431241

Panel: G2P DD panel
